Organism: Homo sapiens
Source: Harmonizome dataset GWAS Catalog SNP-Phenotype Associations
Set type: phenotype
Association: gene-phenotype associations by manual GWAS curation
Measurement: genetic association by data aggregation from genome-wide association and other genetic association studies

Genes (9):
- HMGA2 (high mobility group AT-hook 2)
- EMC1 (ER membrane protein complex subunit 1)
- CADPS2 (calcium dependent secretion activator 2)
- BOK (BCL2 family apoptosis regulator BOK)
- SHB (SH2 domain containing adaptor protein B)
- GLYATL3 (glycine-N-acyltransferase like 3)
- LOC101929486
- CSMD2 (CUB and Sushi multiple domains 2)
- FARP1 (FERM, ARH/RhoGEF and pleckstrin domain protein 1)

Gene list: Brain structure
disease cluster belonging to disease group neurological (Genetic Association Database)
Link: https://www.ebi.ac.uk/gwas/search?query=Brain structure
